Organism: Dictyostelium discoideum
Source: Gene Ontology annotations
Aspect: molecular function
Evidence codes: IEA electronic annotation

Genes annotated directly (1):
- fahd2 (Fumarylacetoacetate hydrolase domain-containing protein): enables, IEA

GO term: oxaloacetate tautomerase activity
Catalysis of the reaction: oxaloacetate = enol-oxaloacetate.
Identifier: GO:0050163
Parent terms: is a intramolecular oxidoreductase activity, interconverting keto- and enol-groups
